Organism: Sus scrofa
Source: Gene Ontology annotations
Aspect: biological process
Evidence codes: IEA electronic annotation

Genes annotated directly (2):
- KHK (ketohexokinase): involved in, IEA
- ALDOA (aldolase, fructose-bisphosphate A): involved in, IEA

Further genes annotated to more specific terms (3):
- AKR1B1 (aldo-keto reductase family 1 member B)
- TKFC (triokinase and FMN cyclase)
- SORD (sorbitol dehydrogenase)

GO term: fructose metabolic process
The chemical reactions and pathways involving fructose, the ketohexose arabino-2-hexulose. Fructose exists in a open chain form or as a ring compound. D-fructose is the sweetest of the sugars and is found free in a large number of fruits and honey.
Identifier: GO:0006000
Synonyms: fructose metabolism
Parent terms: is a hexose metabolic process
Child terms with annotated genes: fructose catabolic process (1); fructose biosynthetic process (2)
